Set: MP:0003657 abnormal erythrocyte osmotic lysis
Species: Mus musculus
Database: Enrichr library MGI Mammalian Phenotype 2017
Set type: genes associated with a phenotype

Genes (28):
- Eif2ak1 (eukaryotic translation initiation factor 2 alpha kinase 1)
- Spta1 (spectrin alpha, erythrocytic 1)
- Man2a1 (mannosidase 2, alpha 1)
- Gpi1 (glucose-6-phosphate isomerase 1)
- Abcg5 (ATP binding cassette subfamily G member 5)
- Sptb (spectrin beta, erythrocytic)
- Exoc6 (exocyst complex component 6)
- Nek1 (NIMA (never in mitosis gene a)-related expressed kinase 1)
- Slc4a1 (solute carrier family 4 (anion exchanger), member 1)
- Cd24a (CD24a antigen)
- Kcnn4 (potassium intermediate/small conductance calcium-activated channel, subfamily N, member 4)
- Pklr (pyruvate kinase liver and red blood cell)
- Prkab1 (protein kinase, AMP-activated, beta 1 non-catalytic subunit)
- Slc11a2 (solute carrier family 11 (proton-coupled divalent metal ion transporters), member 2)
- Klf1 (Kruppel-like transcription factor 1 (erythroid))
- Prkaa1 (protein kinase, AMP-activated, alpha 1 catalytic subunit)
- Dmtn (dematin actin binding protein)
- Atp4a (ATPase, H+/K+ exchanging, gastric, alpha polypeptide)
- Ppp1r15a (protein phosphatase 1, regulatory subunit 15A)
- Ampd3 (adenosine monophosphate deaminase 3)
- Bnip3l (BCL2/adenovirus E1B interacting protein 3-like)
- Lcat (lecithin cholesterol acyltransferase)
- Ank1 (ankyrin 1, erythroid)
- Cd59a (CD59a antigen)
- Pfkm (phosphofructokinase, muscle)
- Add2 (adducin 2)
- Nckap1l (NCK associated protein 1 like)
- Aqp9 (aquaporin 9)
